CNDP1 (Homo sapiens): relations recorded in curated interaction databases

CNDP1 interacts with APP (BioGRID) [PMID 21832049]; ARF5 (BioGRID) [PMID 26186194]; CNDP2 (IntAct/BioGRID/HPRD) [PMID 12473676, 26186194, 28514442, 33961781]; COX7A2 (IntAct/BioGRID) [PMID 26186194, 28514442]; ESR1 (IntAct/BioGRID) [PMID 28514442, 33961781]; GET1 (BioGRID) [PMID 26186194]; HLA-DRB1 (BioGRID) [PMID 26186194]; HSP90AB4P (IntAct/BioGRID) [PMID 26186194, 28514442, 33961781]; MANEA (IntAct/BioGRID) [PMID 26186194, 28514442, 33961781]; PIGM (IntAct/BioGRID) [PMID 26186194, 28514442]; POTEF (IntAct/BioGRID) [PMID 26186194, 28514442, 33961781]; PRNP (IntAct/BioGRID) [PMID 29791485]; RAB3B (IntAct/BioGRID) [PMID 26186194, 28514442, 33961781]; SCD5 (BioGRID) [PMID 26186194]; SLC16A10 (IntAct/BioGRID) [PMID 28514442]; SLC25A16 (IntAct/BioGRID) [PMID 26186194, 28514442]; SLC25A6 (IntAct/BioGRID) [PMID 28514442].